GOMF_DIOXYGENASE_ACTIVITY
Mus musculus, MSigDB 2026.2.Mm, GO molecular function

dioxygenase activity

Exact source: GO:0051213

Members (92):
- Ado (2-aminoethanethiol dioxygenase)
- Fto (FTO alpha-ketoglutarate dependent dioxygenase)
- Kdm8 (lysine (K)-specific demethylase 8)
- Plod1 (procollagen-lysine, 2-oxoglutarate 5-dioxygenase 1)
- Hpd (4-hydroxyphenylpyruvic acid dioxygenase)
- Hpdl (4-hydroxyphenylpyruvate dioxygenase-like)
- Alkbh7 (alkB homolog 7)
- Alkbh2 (alkB homolog 2, alpha-ketoglutarate-dependent dioxygenase)
- Plod3 (procollagen-lysine, 2-oxoglutarate 5-dioxygenase 3)
- Bco1 (beta-carotene oxygenase 1)
- Alox5ap (arachidonate 5-lipoxygenase activating protein)
- Alox8 (arachidonate 8-lipoxygenase)
- Kdm5a (lysine demethylase 5A)
- Hif1an (hypoxia-inducible factor 1, alpha subunit inhibitor)
- P3h1 (prolyl 3-hydroxylase 1)
- Rpe65 (retinal pigment epithelium 65)
- Riox2 (ribosomal oxygenase 2)
- Tet1 (tet methylcytosine dioxygenase 1)
- Hgd (homogentisate 1, 2-dioxygenase)
- Alkbh6 (alkB homolog 6)
- Kdm5c (lysine demethylase 5C)
- P4hb (prolyl 4-hydroxylase, beta polypeptide)
- Aloxe3 (arachidonate lipoxygenase 3)
- Ido1 (indoleamine 2,3-dioxygenase 1)
- Rsbn1 (rosbin, round spermatid basic protein 1)
- Pir (pirin)
- P3h2 (prolyl 3-hydroxylase 2)
- Phf8 (PHD finger protein 8)
- Alox12b (arachidonate 12-lipoxygenase, 12R type)
- Phf2 (PHD finger protein 2)
- Adi1 (acireductone dioxygenase 1)
- Phyh (phytanoyl-CoA hydroxylase)
- Alkbh1 (alkB homolog 1, histone H2A dioxygenase)
- Uty (ubiquitously transcribed tetratricopeptide repeat containing, Y-linked)
- Bbox1 (gamma-butyrobetaine hydroxylase 1)
- Tet2 (tet methylcytosine dioxygenase 2)
- Alkbh8 (alkB homolog 8, tRNA methyltransferase)
- Alkbh4 (alkB homolog 4, lysine demethylase)
- Ido2 (indoleamine 2,3-dioxygenase 2)
- Tyw5 (tRNA-yW synthesizing protein 5)
- Por (cytochrome p450 oxidoreductase)
- Tet3 (tet methylcytosine dioxygenase 3)
- P4htm (prolyl 4-hydroxylase, transmembrane (endoplasmic reticulum))
- Kdm5d (lysine demethylase 5D)
- Kdm4a (lysine (K)-specific demethylase 4A)
- Alkbh3 (alkB homolog 3, alpha-ketoglutarate-dependent dioxygenase)
- Mettl3 (methyltransferase 3, N6-adenosine-methyltransferase complex catalytic subunit)
- Alox15 (arachidonate 15-lipoxygenase)
- P4ha3 (procollagen-proline, 2-oxoglutarate 4-dioxygenase (proline 4-hydroxylase), alpha polypeptide III)
- P4ha2 (procollagen-proline, 2-oxoglutarate 4-dioxygenase (proline 4-hydroxylase), alpha II polypeptide)
- Kdm4d (lysine (K)-specific demethylase 4D)
- Rad23b (RAD23 homolog B, nucleotide excision repair protein)
- Rad23a (RAD23 homolog A, nucleotide excision repair protein)
- P3h3 (prolyl 3-hydroxylase 3)
- Kdm6a (lysine (K)-specific demethylase 6A)
- Kdm4b (lysine (K)-specific demethylase 4B)
- Cdo1 (cysteine dioxygenase 1, cytosolic)
- Asph (aspartate-beta-hydroxylase)
- Ogfod1 (2-oxoglutarate and iron-dependent oxygenase domain containing 1)
- Jmjd7 (jumonji domain containing 7)
- Kdm2b (lysine (K)-specific demethylase 2B)
- Ptgs1 (prostaglandin-endoperoxide synthase 1)
- Alox12e (arachidonate lipoxygenase, epidermal)
- Mettl4 (methyltransferase 4, N6-adenosine)
- Jmjd4 (jumonji domain containing 4)
- Kdm3b (KDM3B lysine (K)-specific demethylase 3B)
- Tdo2 (tryptophan 2,3-dioxygenase)
- Egln3 (egl-9 family hypoxia-inducible factor 3)
- Alox5 (arachidonate 5-lipoxygenase)
- P4ha1 (procollagen-proline, 2-oxoglutarate 4-dioxygenase (proline 4-hydroxylase), alpha 1 polypeptide)
- Kdm6b (KDM1 lysine (K)-specific demethylase 6B)
- Alox12 (arachidonate 12-lipoxygenase)
- Kdm7a (lysine (K)-specific demethylase 7A)
- Kdm2a (lysine (K)-specific demethylase 2A)
- Jmjd6 (jumonji domain containing 6)
- Kdm1a (lysine (K)-specific demethylase 1A)
- Ptgs2 (prostaglandin-endoperoxide synthase 2)
- Kdm4c (lysine (K)-specific demethylase 4C)
- Riox1 (ribosomal oxygenase 1)
- Kdm3a (lysine (K)-specific demethylase 3A)
- Ethe1 (ethylmalonic encephalopathy 1)
- Cygb (cytoglobin)
- Phyhd1 (phytanoyl-CoA dioxygenase domain containing 1)
- Egln1 (egl-9 family hypoxia-inducible factor 1)
- Kdm5b (lysine demethylase 5B)
- Plod2 (procollagen lysine, 2-oxoglutarate 5-dioxygenase 2)
- Hspbap1 (Hspb associated protein 1)
- Hr (Hr, lysine demethylase and nuclear receptor corepressor)
- Egln2 (egl-9 family hypoxia-inducible factor 2)
- Haao (3-hydroxyanthranilate 3,4-dioxygenase)
- Alkbh5 (alkB homolog 5, RNA demethylase)
- Bco2 (beta-carotene oxygenase 2)
